Organism: Homo sapiens
Source: Probes & Drugs

Targets (11):
- GRIN1 (glutamate ionotropic receptor NMDA type subunit 1): biochemical pActivity 5.82
- GRIN2A (glutamate ionotropic receptor NMDA type subunit 2A): biochemical pActivity 5.82
- GRIN2B (glutamate ionotropic receptor NMDA type subunit 2B): biochemical pActivity 5.82
- GRIN2C (glutamate ionotropic receptor NMDA type subunit 2C): biochemical pActivity 5.82
- GRIN2D (glutamate ionotropic receptor NMDA type subunit 2D): biochemical pActivity 5.82
- GRIN3A (glutamate ionotropic receptor NMDA type subunit 3A): biochemical pActivity 5.82
- GRIN3B (glutamate ionotropic receptor NMDA type subunit 3B): biochemical pActivity 5.82
- OPRK1 (opioid receptor kappa 1): biochemical pActivity 9.52
- OPRM1 (opioid receptor mu 1): biochemical pActivity 8.75
- SIGMAR1 (sigma receptor chaperone 1): biochemical pActivity 5.5; cellular pActivity 6.8
- YTHDF2 (YTH N6-methyladenosine RNA binding protein F2): biochemical pActivity 8.26

Compound: PD119348
